DCAF11
Homo sapiens, miEAA, NPInter mature

microRNAs (9):
hsa-miR-449b-3p, hsa-miR-376b-3p, hsa-miR-449a, hsa-miR-219a-5p, hsa-miR-4782-5p, hsa-miR-346, hsa-miR-34a-3p, hsa-miR-376a-3p, hsa-miR-34c-5p
